# ZNF202 (zinc finger protein 202)

Organism: Homo sapiens
Source: ChEA3 tissue library, osteoblast
Content: genes co-expressed with the factor in samples of this tissue

Co-expressed genes (300):
ZSCAN9 MARS1 MATCAP1 VCPKMT HNRNPDL AMMECR1L CSRNP2 CPSF7 ZNF146 ADCY10P1 ZNF384 TSTD2 PLAC8L1 ELP1 FAN1 WDR82 ADAT2 METTL4 AADAT HARS2 SLC3A2 ZNF142 ATXN2L MSTO2P XBP1
NFYA CDK3 EIF1 AC138969.4 ZNF239 SYN1 AP4B1 SS18L1 GPAT4 MAT2A GOLGA2P10 FOXJ2 RPL23P2 PPP1R15B ZMIZ2 ABCB8 POLG2 PIGO ANKRD52 PRPS1P2 CAMTA2 SMARCD1 RSAD1 ATP6V1C2 DDX42
ZNF416 EXOG ZNF30 NARS1 OTUD4 TFCP2 WASF2 MUM1 CUZD1 PIAS3 ASNS PRP4K ATAT1 ATXN7L3 CCNJ ZFP69B CDC42SE1 MORC2 PPRC1 ADNP PYGO2 MCM3AP SMG9 NCOA6 NACAD
SLC7A6 PITPNB DAGLA CRYGS NCBP2 WIZ PPP1R8 GPR107 NOL8 ZNF300 ZCCHC8 RP11-2C24.9 RP3-468K18.6 WAC FCF1P2 AC011290.5 PROSER1 CRIPAK SRSF10 DENND4B DGCR8 AFG3L1P TRMT13 PHAF1 GORAB
PCK2 PPP2R5B MAST2 PFN1P6 DDX5 RAB14 KMT5A NXF1 DDTL MSL1 ZNF512B FAM156A MAML1 ZNF473 H2BW2 ATF7 METTL3 NSUN2 YTHDF2 MICAL2 LRRC39 USP14 GNB3 BTN2A3P TARDBP
GTPBP2 PDLIM7 YARS1 USP36 ANO8 TNPO2 BMP1 ADM2 ZKSCAN8P1 ATXN1L ZNF418 PPP2CB BCL9 ARHGEF2 CCDC120 E2F6 MBD6 AC109829.1 DGKD GARS1 RP11-490K7.4 TIAL1 C17orf107 KLRA1P NRBP1
HCN3 NEK3 CCDC47 NCOA5 GS1-393G12.13 PRDM2 LL0XNC01-240C2.1 YTHDF1 SGPL1 IPO13 CDRT15 IL36R H1-9P RIPOR1 ZCCHC18 ELMO2 QSOX2 MED1 GBA2 EIF4G2 SRSF11 FHIP1B RP11-795F19.5 MBD1 NOP2
MTHFD1L BGN PSAT1 RP13-104F24.3 UBE2G2 PDPK1 LL0XNC01-116E7.1 PPIL2 CDC42EP1 P2RY8 IGLV5-52 SRPRA GNB1 ANKRD11 C15orf62 CFAP73 IL18BP DPH2 NPIPA1 CCNT2 SMG7 DVL3 PKNOX2 AC068134.10 TMEM184B
DDX39B LPCAT4 SRSF6 AC010547.9 MSTO1 TIA1 ULK3 CTC-459F4.6 ZNF692 PAFAH1B1 ASB16 SLC7A1 LAG3 NFRKB NECTIN1 SLC7A5 PRRC2A TSSK4 ZNF561 CAPRIN2 NOMO2 EVL ZNF137P DCAF12 SLC27A4
RP4-756H11.5 AC093838.4 TMEM81 CHAC1 WIPF2 SUN1 ZDHHC5 CH17-5A7.1 ALKBH8 ZNF34 ROBO3 RPN2 SLC38A1 RAF1 ARGLU1 CCDC183 TOR1B PLEKHG2 RP11-488L18.4 TUBA3D ZNF343 AUTS2 CCT6A2P MT-CYB AC006449.1
AC006449.2 TRAF5 CYP27B1 SF1 PPIEL KMT2D TMED6 C22orf23 SETD5 KCTD15 FAM219B DCTD SOX11 SHTN1 PGM3 GLT8D1 MPP3 KLF6 DUSP8 BRD3 SYVN1 GPATCH8 GPT2 FAR1 ZNF454
SEC24C RP11-326C3.16 SUGP2 PTPN23 POM121 ZNF582 PPP2R2A RP11-561B11.2 CBL E2F3 TLCD4-RWDD3 ZNF764 TEX261 RNF121 PATL1 HPX MICAL3 ZNF334 ENTPD4 QRICH2 GCNA HSPA5 GABBR1 RP11-835E18.4 TMC7
